# syndactyly type 8

Organism: Homo sapiens
Source: Rat Genome Database disease ontology annotations
Evidence codes: EXP inferred from experiment; IAGP association of genotype and phenotype

A syndactyly characterized by isolated fusion of the fourth and fifth metacarpals that has material basis in hemizygous or homozygous mutation in the FGF16 gene on chromosome Xq21.1.

Genes annotated directly (1):
- FGF16 (fibroblast growth factor 16): EXP from CTD; IAGP from ClinVar; IAGP from OMIM

Identifier: DOID:0111813
Synonyms: fusion of metacarpals 4 and 5; Metacarpal 4 5 Fusion; MF4
Parent terms: is a X-linked recessive disease; is a syndactyly; is a Congenital Hand Deformities
